glucosamine 6-O-sulfate
Homo sapiens, Harmonizome dataset CTD Gene-Chemical Interactions

Link: http://ctdbase.org/detail.go?type=chem&acc=C046905
Set type: chemical
Association: gene-chemical associations by manual literature curation
Measurement: association by literature curation

Genes (16):
CEBPA, CHUK, IKBKB, IL1B, IL6, MAPK1, MAPK3, NFKB1, NFKBIA, NOS2, PLA2G4A, PPARG, PTGS2, RELA, SREBF1, TNF
